GO term: regulation of lysosomal membrane permeability
Species: Xenopus tropicalis
Database: Gene Ontology annotations
Description: Any process that modulates the frequency, rate or extent of the passage or uptake of molecules by the lysosomal membrane.
Identifier: GO:0097213
Synonyms: regulation of lysosome membrane permeability
Parent terms: is a regulation of membrane permeability
Aspect: biological process
Evidence codes: IBA biological aspect of ancestor

Genes annotated directly (2):
- laptm4a (lysosomal-associated protein transmembrane 4 alpha): involved in, IBA
- laptm4b (lysosomal protein transmembrane 4 beta): involved in, IBA
